Organism: Homo sapiens
Source: Rat Genome Database disease ontology annotations
Evidence codes: EXP inferred from experiment; IAGP association of genotype and phenotype

Genes annotated directly (1):
- FYCO1 (FYVE and coiled-coil domain autophagy adaptor 1): EXP from CTD; IAGP from ClinVar; IAGP from OMIM; 6 more

Disease: cataract 18
A cataract that has material basis in homozygous mutation in the FYCO1 gene on chromosome 3p21.3.
Identifier: DOID:0110238
Synonyms: autosomal recessive congenital cataract 2; cataract 18 autosomal recessive; CATC2; CTRCT18; FYCO1-RELATED CONDITION
Parent terms: is a autosomal recessive disease; is a cataract
